# NFYB (nuclear transcription factor Y subunit beta)

Organism: Homo sapiens
Source: TransmiR v3, ChIP-seq

Level 1: binding at a predicted promoter (187):
hsa-let-7a-3, hsa-let-7b, hsa-mir-10392, hsa-mir-10393, hsa-mir-10394, hsa-mir-10395, hsa-mir-10396a, hsa-mir-10400, hsa-mir-10401, hsa-mir-10523, hsa-mir-10525, hsa-mir-107, hsa-mir-10a, hsa-mir-1179, hsa-mir-1180, hsa-mir-1200, hsa-mir-12118, hsa-mir-12126, hsa-mir-12127, hsa-mir-12129, hsa-mir-12130, hsa-mir-12136, hsa-mir-1225, hsa-mir-1226, hsa-mir-1234,
hsa-mir-1243, hsa-mir-1284, hsa-mir-129-2, hsa-mir-1293, hsa-mir-1301, hsa-mir-1303, hsa-mir-1305, hsa-mir-1343, hsa-mir-149, hsa-mir-153-1, hsa-mir-15a, hsa-mir-16-1, hsa-mir-1827, hsa-mir-1909, hsa-mir-219a-1, hsa-mir-223, hsa-mir-23b, hsa-mir-24-1, hsa-mir-26a-1, hsa-mir-27b, hsa-mir-29b-2, hsa-mir-29c, hsa-mir-30c-1, hsa-mir-30e, hsa-mir-3134,
hsa-mir-3138, hsa-mir-3143, hsa-mir-3145, hsa-mir-3150a, hsa-mir-3178, hsa-mir-3180-1, hsa-mir-3180-2, hsa-mir-3180-3, hsa-mir-3180-4, hsa-mir-3180-5, hsa-mir-3183, hsa-mir-3188, hsa-mir-3191, hsa-mir-3195, hsa-mir-3202-2, hsa-mir-330, hsa-mir-339, hsa-mir-33b, hsa-mir-3605, hsa-mir-3613, hsa-mir-3614, hsa-mir-3619, hsa-mir-3648-1, hsa-mir-3648-2, hsa-mir-3665,
hsa-mir-3680-2, hsa-mir-3684, hsa-mir-3688-2, hsa-mir-3913-1, hsa-mir-3913-2, hsa-mir-3923, hsa-mir-3942, hsa-mir-4300, hsa-mir-4322, hsa-mir-4329, hsa-mir-4420, hsa-mir-4427, hsa-mir-4442, hsa-mir-4466, hsa-mir-4471, hsa-mir-4486, hsa-mir-449a, hsa-mir-449b, hsa-mir-449c, hsa-mir-4514, hsa-mir-4519, hsa-mir-451b, hsa-mir-4530, hsa-mir-4531, hsa-mir-4644,
hsa-mir-4655, hsa-mir-4665, hsa-mir-4667, hsa-mir-4672, hsa-mir-4687, hsa-mir-4697, hsa-mir-4716, hsa-mir-4728, hsa-mir-4736, hsa-mir-4746, hsa-mir-4749, hsa-mir-4751, hsa-mir-4754, hsa-mir-4755, hsa-mir-4761, hsa-mir-4763, hsa-mir-4781, hsa-mir-4793, hsa-mir-4797, hsa-mir-5004, hsa-mir-548s, hsa-mir-549a, hsa-mir-5581, hsa-mir-563, hsa-mir-564,
hsa-mir-568, hsa-mir-5692c-2, hsa-mir-5693, hsa-mir-5787, hsa-mir-603, hsa-mir-6077, hsa-mir-6081, hsa-mir-6129, hsa-mir-6132, hsa-mir-625, hsa-mir-626, hsa-mir-628, hsa-mir-639, hsa-mir-642b, hsa-mir-6508, hsa-mir-651, hsa-mir-6511a-2, hsa-mir-6516, hsa-mir-6529, hsa-mir-659, hsa-mir-670, hsa-mir-671, hsa-mir-6724-1, hsa-mir-6724-3, hsa-mir-6754,
hsa-mir-6770-2, hsa-mir-6773, hsa-mir-6775, hsa-mir-6777, hsa-mir-6784, hsa-mir-6788, hsa-mir-6794, hsa-mir-6796, hsa-mir-6797, hsa-mir-6800, hsa-mir-6802, hsa-mir-6803, hsa-mir-6804, hsa-mir-6810, hsa-mir-6818, hsa-mir-6842, hsa-mir-6843, hsa-mir-6849, hsa-mir-6871, hsa-mir-6886, hsa-mir-7-2, hsa-mir-7-3, hsa-mir-7106, hsa-mir-7112, hsa-mir-7703,
hsa-mir-7845, hsa-mir-7974, hsa-mir-8082, hsa-mir-8089, hsa-mir-9-1, hsa-mir-9-3, hsa-mir-939, hsa-mir-944, hsa-mir-9718, hsa-mir-9898, hsa-mir-9899, hsa-mir-9903

Level 2: binding at a promoter supported by high-throughput data (357):
hsa-mir-1292 hsa-mir-6500 hsa-mir-933 hsa-mir-769 hsa-mir-26a-2 hsa-mir-5690 hsa-mir-4676 hsa-mir-5688 hsa-mir-6799 hsa-mir-616 hsa-mir-182 hsa-mir-6763 hsa-mir-940 hsa-mir-4449 hsa-mir-6891 hsa-mir-3659 hsa-mir-6851 hsa-mir-3618 hsa-mir-5687 hsa-mir-5588 hsa-mir-6848 hsa-mir-4691 hsa-mir-4774 hsa-mir-6764 hsa-mir-548d-1
hsa-mir-4312 hsa-mir-6790 hsa-mir-4796 hsa-mir-6798 hsa-mir-7856 hsa-mir-6719 hsa-mir-1183 hsa-mir-6721 hsa-mir-6133 hsa-mir-6838 hsa-mir-5088 hsa-mir-103a-2 hsa-mir-643 hsa-mir-5695 hsa-mir-6770-3 hsa-mir-30a hsa-mir-1276 hsa-mir-3656 hsa-mir-635 hsa-mir-3144 hsa-mir-22 hsa-mir-6743 hsa-mir-4440 hsa-mir-2110 hsa-mir-3940
hsa-mir-597 hsa-mir-20a hsa-mir-4750 hsa-mir-6515 hsa-mir-6124 hsa-mir-4441 hsa-mir-6832 hsa-mir-181b-1 hsa-mir-4720 hsa-mir-6885 hsa-mir-93 hsa-mir-128-1 hsa-mir-1289-1 hsa-mir-6768 hsa-mir-6834 hsa-mir-658 hsa-mir-6873 hsa-mir-3199-2 hsa-mir-5192 hsa-mir-554 hsa-mir-4474 hsa-mir-6079 hsa-mir-301b hsa-mir-4517 hsa-mir-4775
hsa-mir-320b-2 hsa-mir-5582 hsa-mir-1278 hsa-mir-1306 hsa-mir-4504 hsa-mir-4453 hsa-mir-615 hsa-mir-6514 hsa-mir-7704 hsa-mir-4709 hsa-mir-1913 hsa-mir-3165 hsa-mir-6884 hsa-mir-181a-1 hsa-mir-636 hsa-mir-7114 hsa-mir-1322 hsa-mir-6512 hsa-mir-4648 hsa-mir-548aw hsa-mir-4452 hsa-mir-30b hsa-mir-1281 hsa-mir-7705 hsa-let-7d
hsa-mir-6783 hsa-mir-6833 hsa-mir-320a hsa-mir-4764 hsa-mir-491 hsa-mir-6812 hsa-mir-6845 hsa-mir-598 hsa-mir-3615 hsa-mir-7854 hsa-mir-6856 hsa-mir-4999 hsa-mir-6821 hsa-mir-3926-1 hsa-mir-1976 hsa-mir-548f-3 hsa-mir-548bb hsa-mir-8066 hsa-mir-4485 hsa-mir-6877 hsa-mir-7-1 hsa-mir-4729 hsa-mir-4479 hsa-mir-6762 hsa-mir-641
hsa-mir-5047 hsa-mir-8064 hsa-mir-3679 hsa-mir-183 hsa-mir-1178 hsa-mir-600 hsa-mir-3916 hsa-mir-6824 hsa-mir-877 hsa-mir-5189 hsa-mir-210 hsa-mir-6504 hsa-mir-4258 hsa-mir-32 hsa-mir-3917 hsa-mir-298 hsa-mir-8055 hsa-mir-6749 hsa-mir-3137 hsa-mir-620 hsa-mir-1244-1 hsa-mir-25 hsa-mir-4659a hsa-mir-130a hsa-mir-1266
hsa-mir-6728 hsa-mir-324 hsa-mir-548k hsa-mir-4326 hsa-mir-613 hsa-mir-33a hsa-mir-4473 hsa-mir-34a hsa-mir-5010 hsa-mir-942 hsa-mir-637 hsa-mir-647 hsa-mir-3162 hsa-mir-6786 hsa-mir-6825 hsa-mir-19b-1 hsa-mir-6836 hsa-mir-3193 hsa-mir-2116 hsa-mir-7113 hsa-mir-7976 hsa-mir-4444-1 hsa-mir-629 hsa-mir-7706 hsa-mir-3125
hsa-mir-6734 hsa-mir-1285-1 hsa-mir-3909 hsa-mir-4747 hsa-mir-4470 hsa-mir-3122 hsa-mir-548l hsa-mir-3658 hsa-mir-103a-1 hsa-mir-6853 hsa-mir-3164 hsa-mir-1273d hsa-mir-3939 hsa-mir-4653 hsa-mir-6509 hsa-mir-3163 hsa-mir-580 hsa-mir-17 hsa-mir-548p hsa-mir-106b hsa-mir-2278 hsa-mir-6889 hsa-mir-6785 hsa-mir-5706 hsa-mir-1255b-2
hsa-mir-664a hsa-mir-6747 hsa-mir-6852 hsa-mir-1236 hsa-mir-378d-2 hsa-mir-640 hsa-mir-1469 hsa-mir-6883 hsa-mir-6778 hsa-mir-6890 hsa-mir-3620 hsa-mir-1273h hsa-mir-550a-1 hsa-mir-6737 hsa-mir-148b hsa-mir-6793 hsa-mir-4315-2 hsa-mir-581 hsa-mir-1291 hsa-mir-5697 hsa-mir-4315-1 hsa-let-7a-1 hsa-mir-8086 hsa-mir-301a hsa-mir-96
hsa-mir-6766 hsa-mir-6828 hsa-mir-4695 hsa-mir-4666a hsa-mir-4779 hsa-mir-4663 hsa-mir-6750 hsa-mir-6854 hsa-mir-6888 hsa-mir-4680 hsa-mir-571 hsa-mir-4511 hsa-mir-1307 hsa-mir-5001 hsa-mir-3133 hsa-mir-3655 hsa-mir-761 hsa-mir-6801 hsa-mir-6746 hsa-mir-6840 hsa-mir-6511b-1 hsa-mir-1181 hsa-mir-6855 hsa-mir-6735 hsa-mir-6767
hsa-mir-345 hsa-mir-4639 hsa-mir-591 hsa-mir-676 hsa-let-7f-1 hsa-mir-4800 hsa-mir-4421 hsa-mir-6878 hsa-mir-6739 hsa-mir-1539 hsa-mir-19a hsa-mir-191 hsa-mir-4458 hsa-mir-3173 hsa-mir-6819 hsa-let-7g hsa-mir-1255a hsa-mir-3192 hsa-mir-3677 hsa-mir-4459 hsa-mir-4690 hsa-mir-4506 hsa-mir-6774 hsa-mir-6501 hsa-mir-6727
hsa-mir-1290 hsa-mir-148a hsa-mir-6729 hsa-mir-548e hsa-mir-3654 hsa-mir-609 hsa-mir-3064 hsa-mir-6511a-1 hsa-mir-6770-1 hsa-mir-583 hsa-mir-130b hsa-mir-6761 hsa-mir-4745 hsa-mir-1537 hsa-mir-4677 hsa-mir-181a-2 hsa-mir-6741 hsa-mir-6731 hsa-mir-6805 hsa-mir-7107 hsa-mir-6839 hsa-mir-1270 hsa-mir-4753 hsa-mir-4721 hsa-mir-2355
hsa-mir-101-2 hsa-mir-92a-1 hsa-mir-3652 hsa-mir-320e hsa-mir-185 hsa-mir-575 hsa-mir-6807 hsa-mir-4646 hsa-mir-181b-2 hsa-mir-18a hsa-mir-6511b-2 hsa-mir-6752 hsa-mir-6742 hsa-mir-4642 hsa-mir-664b hsa-mir-30c-2 hsa-mir-593 hsa-mir-4423 hsa-mir-4766 hsa-mir-7109 hsa-mir-296 hsa-mir-6748 hsa-mir-638 hsa-mir-1908 hsa-mir-2909
hsa-mir-4482 hsa-mir-4724 hsa-mir-648 hsa-mir-3198-2 hsa-mir-6791 hsa-mir-6831 hsa-mir-4748 hsa-mir-454 hsa-mir-3651 hsa-mir-92b hsa-mir-6751 hsa-mir-1302-4 hsa-mir-1254-1 hsa-mir-5187 hsa-mir-4308 hsa-mir-3153 hsa-mir-4777 hsa-mir-3140 hsa-mir-6862-2 hsa-mir-4525 hsa-mir-6879 hsa-mir-3158-1 hsa-mir-1914 hsa-mir-7855 hsa-mir-2467
hsa-mir-6759 hsa-mir-30d hsa-mir-922 hsa-mir-3181 hsa-mir-6816 hsa-mir-425 hsa-mir-548at
